Organism: Mus musculus
Source: miEAA, miRTarBase mature

microRNAs (3):
- mmu-miR-3066-5p
- mmu-miR-546
- mmu-miR-380-5p

microRNA set: Fundc2
